ATE2F2 (AT1G47870)
Arabidopsis thaliana, AGRIS AtRegNet

Confirmed direct targets, PMID 25533953 (23):
- IRX9 (Nucleotide-diphospho-sugar transferases superfamily protein)
- PHV (Homeobox-leucine zipper family protein / lipid-binding START domain-containing protein)
- MYB52 (myb domain protein 52)
- IRX6 (COBRA-like extracellular glycosyl-phosphatidyl inositol-anchored protein family)
- IRX3 (Cellulose synthase family protein)
- CESA4 (cellulose synthase A4)
- AT3G23090 (TPX2 (targeting protein for Xklp2) protein family)
- AT5G60720 (electron transporter, putative (Protein of unknown function, DUF547))
- LAC17 (laccase 17)
- NAC083 (NAC domain containing protein 83)
- VND7 (vascular related NAC-domain protein 7)
- MYB46 (myb domain protein 46)
- REV (Homeobox-leucine zipper family protein / lipid-binding START domain-containing protein)
- FRA8 (Exostosin family protein)
- AT4G28370 (RING/U-box superfamily protein)
- C4H (cinnamate-4-hydroxylase)
- MYB43 (myb domain protein 43)
- NAC101 (NAC-domain protein 101)
- BGLU46 (beta glucosidase 46)
- PGSIP3 (plant glycogenin-like starch initiation protein 3)
- AT4G26220 (S-adenosyl-L-methionine-dependent methyltransferases superfamily protein)
- IRX12 (Laccase/Diphenol oxidase family protein)
- ATCAD4 (GroES-like zinc-binding alcohol dehydrogenase family protein)

Unconfirmed direct targets, PMID 25533953 (1):
- CCoAOMT1 (S-adenosyl-L-methionine-dependent methyltransferases superfamily protein)
